ENS glia in Intestine
Homo sapiens, Enrichr library Descartes Cell Types and Tissue 2021

Set type: marker genes of a cell type
Resource: https://descartes.brotmanbaty.org/bbi/human-gene-expression-during-development/

Genes (56):
- ABCA8 (ATP binding cassette subfamily A member 8)
- ARTN (artemin)
- ATP1A2 (ATPase Na+/K+ transporting subunit alpha 2)
- BCAN (brevican)
- CDH19 (cadherin 19)
- CHST6 (carbohydrate sulfotransferase 6)
- CMTM5 (CKLF like MARVEL transmembrane domain containing 5)
- COL20A1 (collagen type XX alpha 1 chain)
- COL22A1 (collagen type XXII alpha 1 chain)
- COL25A1 (collagen type XXV alpha 1 chain)
- CSMD2 (CUB and Sushi multiple domains 2)
- EGFLAM (EGF like, fibronectin type III and laminin G domains)
- ENPP7P2 (ectonucleotide pyrophosphatase/phosphodiesterase 7 pseudogene 2)
- ERBB4 (erb-b2 receptor tyrosine kinase 4)
- FLRT1 (fibronectin leucine rich transmembrane protein 1)
- FOXD3 (forkhead box D3)
- GGT8P (gamma-glutamyltransferase 8 pseudogene)
- GINS3 (GINS complex subunit 3)
- GPR12 (G protein-coupled receptor 12)
- GRIK3 (glutamate ionotropic receptor kainate type subunit 3)
- H1-9P (H1.9 linker histone, pseudogene)
- HCG9 (HLA complex group 9)
- HCRTR1 (hypocretin receptor 1)
- HEYL (hes related family bHLH transcription factor with YRPW motif like)
- KCNA2 (potassium voltage-gated channel subfamily A member 2)
- LAMP5 (lysosome associated membrane protein 5)
- LGI4 (leucine rich repeat LGI family member 4)
- LMO1 (LIM domain only 1)
- MEGF10 (multiple EGF like domains 10)
- METRN (meteorin, glial cell differentiation regulator)
- MIR9-2HG (MIR9-2 host gene)
- MPZ (myelin protein zero)
- NKAIN3 (sodium/potassium transporting ATPase interacting 3)
- NPTX2 (neuronal pentraxin 2)
- PAQR6 (progestin and adipoQ receptor family member 6)
- PKP1 (plakophilin 1)
- PLP1 (proteolipid protein 1)
- PRIMA1 (proline rich membrane anchor 1)
- PTPRZ1 (protein tyrosine phosphatase receptor type Z1)
- RASGEF1C (RasGEF domain family member 1C)
- RLBP1 (retinaldehyde binding protein 1)
- S100B (S100 calcium binding protein B)
- SERPINA3 (serpin family A member 3)
- SHC4 (SHC adaptor protein 4)
- SLC35F1 (solute carrier family 35 member F1)
- SNOU13
- SNTB1 (syntrophin beta 1)
- SOX10 (SRY-box transcription factor 10)
- SOX2 (SRY-box transcription factor 2)
- SOX2-OT (SOX2 overlapping transcript)
- SOX8 (SRY-box transcription factor 8)
- SYNPR (synaptoporin)
- TFAP2A (transcription factor AP-2 alpha)
- TRIM9 (tripartite motif containing 9)
- TTYH1 (tweety family member 1)
- ZNF788P (zinc finger family member 788, pseudogene)
